oxygen transport
Caenorhabditis elegans, Gene Ontology annotations

The directed movement of oxygen (O2) into, out of or within a cell, or between cells, by means of some agent such as a transporter or pore.

Identifier: GO:0015671
Parent terms: is a gas transport
Aspect: biological process
Evidence codes: IBA biological aspect of ancestor; IEA electronic annotation

Genes annotated directly (3):
- glb-1 (Globin-like protein): involved in, IEA
- glb-14 (Globin domain-containing protein): involved in, IEA
- glb-34 (Globin domain-containing protein): involved in, IEA; IBA

Genes annotated directly: involved in, IBA (14):
glb-16, glb-19, glb-24, glb-25, glb-26, glb-27, glb-29, glb-3, glb-32, glb-5, glb-6, glb-7, glb-8, glb-9
